PMC10290283-biol-2022-0622-sm3.pdf-293-ZNF429 ZNF429
Homo sapiens, Enrichr library Rummagene transcription factors

Study: PMC10290283
Set type: gene sets mined from supplementary tables of open-access papers
Resource: https://rummagene.com/

Genes (43):
- APAF1 (apoptotic peptidase activating factor 1)
- BCL2L1 (BCL2 like 1)
- CAPZA1 (capping actin protein of muscle Z-line subunit alpha 1)
- CDH15 (cadherin 15)
- CHMP3 (charged multivesicular body protein 3)
- COL12A1 (collagen type XII alpha 1 chain)
- DHX33 (DEAH-box helicase 33)
- DPH6 (diphthamine biosynthesis 6)
- EDEM3 (ER degradation enhancing alpha-mannosidase like protein 3)
- EVA1B (eva-1 homolog B)
- GNAT1 (G protein subunit alpha transducin 1)
- GPBP1L1 (GC-rich promoter binding protein 1 like 1)
- GPC4 (glypican 4)
- GRIA4 (glutamate ionotropic receptor AMPA type subunit 4)
- HM13 (histocompatibility minor 13)
- L3MBTL1 (L3MBTL histone methyl-lysine binding protein 1)
- LONRF1 (LON peptidase N-terminal domain and ring finger 1)
- LRRN2 (leucine rich repeat neuronal 2)
- MAT1A (methionine adenosyltransferase 1A)
- MGP (matrix Gla protein)
- MPC2 (mitochondrial pyruvate carrier 2)
- MTMR1 (myotubularin related protein 1)
- NANOS2 (nanos C2HC-type zinc finger 2)
- NHERF2 (NHERF family PDZ scaffold protein 2)
- PABPC4L (poly(A) binding protein cytoplasmic 4 like)
- PCCA (propionyl-CoA carboxylase subunit alpha)
- PDF (peptide deformylase, mitochondrial)
- PLCL2 (phospholipase C like 2)
- PREB (prolactin regulatory element binding)
- RNF103-CHMP3 (RNF103-CHMP3 readthrough)
- SCUBE2 (signal peptide, CUB domain and EGF like domain containing 2)
- SERAC1 (serine active site containing 1)
- SGCB (sarcoglycan beta)
- SLC25A34 (solute carrier family 25 member 34)
- SPART (spartin)
- SPEM1 (spermatid maturation 1)
- SSTR3 (somatostatin receptor 3)
- SYCE1 (synaptonemal complex central element protein 1)
- THSD7B (thrombospondin type 1 domain containing 7B)
- TMEM9B (TMEM9 domain family member B)
- TNK2 (tyrosine kinase non receptor 2)
- UQCC2 (ubiquinol-cytochrome c reductase complex assembly factor 2)
- WASHC4 (WASH complex subunit 4)
